Organism: Candida albicans SC5314
Source: Gene Ontology annotations
Aspect: biological process
Evidence codes: IDA direct assay; IGI genetic interaction

Genes annotated directly (1):
- CDR1 (ATP-binding cassette multidrug transporter): acts upstream of or within, IGI with SGD:S000002418, SGD:S000005855, SGD:S000001275, SGD:S000002814 PMID:11709310; IDA PMID:11709310

Further genes annotated to more specific terms (3):
- AVT4 (Avt4p)
- CAALFM_C206520CA (thiamine transporter)
- CAALFM_C604110WA (aspartate/glutamate transporter)

GO term: azole transmembrane transport
The directed movement of azoles, heterocyclic compounds found in many biologically important substances, across a lipid bilayer, across a membrane.
Identifier: GO:0045117
Parent terms: is a transmembrane transport; is a nitrogen compound transport
Child terms with annotated genes: thiamine transmembrane transport (1); L-histidine transmembrane transport (2)
